pyridoxal phosphate binding
Gallus gallus, Gene Ontology annotations

Binding to pyridoxal 5' phosphate, 3-hydroxy-5-(hydroxymethyl)-2-methyl4-pyridine carboxaldehyde 5' phosphate, the biologically active form of vitamin B6.

Identifier: GO:0030170
Parent terms: is a anion binding; is a vitamin B6 binding
Aspect: molecular function
Evidence codes: IBA biological aspect of ancestor; IDA direct assay; IEA electronic annotation; ISS sequence or structural similarity

Genes annotated directly (4):
- ALB (albumin): enables, IEA; ISS
- CHDSD (chicken D-serine dehydratase): enables, IDA PMID:17977854; IDA PMID:21676877
- THNSL2 (threonine synthase like 2): enables, IBA; IEA
- PSAT1 (phosphoserine aminotransferase 1): enables, IBA

Genes annotated directly: enables, IEA (38):
PNPO, PDXDC1, GOT2, NFS1, MOCOS, THNSL1, DDC, GOT1, SPTLC2, ALAS1, AGXT2, OAT, ETNPPL, SPTLC1, GADL1, KYAT1, PDXK, CISD1, MTARC1, ACCSL, PYGL, KYAT3, PHYKPL, ACCS, AGXT,
CSAD, SGPL1, AADAT, GPT2, CBS, SPTLC3, KYNU, HDC, GAD2, SDSL, GAD1, PYGB, GCAT

Genes annotated directly: enables, IEA; IBA (5):
ABAT CTH PROSC SHMT1 SRR
